WDR3 (Homo sapiens): relations recorded in MSigDB transcription factor motif sets

WDR3 has its expression controlled by LEF1; NKX2-1.